# adenosine deaminase activity

Organism: Candida tropicalis MYA-3404
Source: Gene Ontology annotations
Aspect: molecular function
Evidence codes: IEA electronic annotation

Catalysis of the reaction: adenosine + H2O = inosine + NH4+.

Genes annotated directly (1):
- CTRG_04943 (tRNA-specific adenosine deaminase): enables, IEA

Identifier: GO:0004000
Synonyms: adenosine deaminase reaction
Parent terms: is a hydrolase activity, acting on carbon-nitrogen (but not peptide) bonds, in cyclic amidines; is a deaminase activity
